VDAC2 (Homo sapiens): relations recorded in MSigDB transcription factor motif sets

VDAC2 has its expression controlled by ESRRA; ETS2; ETV4; GATA1; IRF1; SF1; SP1; SPI1; TFDP1.